Ferroptosis suppressors, FerrDb: gene and evidence
Organism: Homo sapiens

circRNA_101093: Moreover, cir93 desensitized LUAD cells to ferroptosis by upregulating the expression of FABP3 [circRNA_101093 promotes FABP3, FABP3 inhibits Ferroptosis; deduced; PMID 35184419]
LINC01564: LINC01564 Promotes the TMZ Resistance of Glioma Cells by Upregulating NFE2L2 Expression to Inhibit Ferroptosis [LINC01564 promotes NFE2L2, NFE2L2 inhibits Ferroptosis; validated; PMID 35420382]
SRSF1: SRSF1 positively regulates NFE2L2 to inhibit ferroptosis of TMZ-resistant glioma cells [SRSF1 promotes NFE2L2, NFE2L2 inhibits Ferroptosis; validated; PMID 35420382] SRSF1 inhibits ferroptosis and reduces cisplatin chemosensitivity of triple-negative breast cancer cells through the circSEPT9/GCH1 axis [SRSF1 promotes circSEPT9, circSEPT9 promotes  GCH1, GCH1 inhibits Ferroptosis; validated; PMID 38040194]
APELA: Elabela alleviates ferroptosis, myocardial remodeling, fibrosis and heart dysfunction in hypertensive mice by modulating the IL-6/STAT3/GPX4 signaling [APELA inhibits IL-6, IL-6 promotes STAT3, STAT3 promotes Ferroptosis; validated; PMID 35122997] Subsequent mechanistic studies suggest that Elabela increases FTH1 levels by inhibiting the ferritinophagy pathway, and consequently chelates the intracellular labile iron pool and eventually arrests ferroptosis [APELA promotes FTH1, FTH1 inhibits Ferroptosis; validated; PMID 36611895] These results suggested that ELA attenuates ROS production and neuronal ferroptosis, which might be partially through the NRF/ARE signaling pathway [APELA promotes APJ, APJ promotes (NRF2/ARE), (NRF2/ARE) inhibits Ferroptosis; validated; PMID 36681202]
circ_0072464: circ_0072464 Upregulated NRF2 by Sponging miR-431 to Inhibit NPC Ferroptosis [circ_0072464 inhibits miR-431, miR-431 inhibits NRF2, NRF2 inhibits Ferroptosis; validated; PMID 35814268]
MIR29A: miR-29a-3p in Exosomes from Heme Oxygenase-1 Modified Bone Marrow Mesenchymal Stem Cells Alleviates Steatotic Liver Ischemia-Reperfusion Injury in Rats by Suppressing Ferroptosis via Iron Responsive Element Binding Protein 2 [MIR29A inhibits IREB2, IREB2 promotes Ferroptosis; validated; PMID 35720183] The above results suggested that miR-29a-5p protects against ferroptosis in PCa Cells and regulates the proliferation of PCa cells [miR-29a-5p promotes (NRF2/FTH1), (NRF2/FTH1) inhibits Ferroptosis; validated; PMID 36806086] Rescue experiments showed that miR-29a-3p downregulation or ACSL4 overexpression expedited ferroptosis of Hemin-treated HT-22 cells [MIR29A inhibits ACSL4, ACSL4 promotes Ferroptosis; validated; PMID 36919939]
CERS6-AS1: CERS6-AS1 Facilitates Oncogenesis and Restrains Ferroptosis in Papillary Thyroid Carcinoma by Serving as a ceRNA through miR-497-5p/LASP1 Axis [CERS6-AS1 promotes miR-497-5p, miR-497-5p inhibits LASP1, LASP1 promotes Ferroptosis; validated; PMID 35777805]
BRCA1: BRCA1 haploinsufficiency promotes chromosomal amplification under Fenton reaction-based carcinogenesis through ferroptosis-resistance [BRCA1 inhibits Ferroptosis; validated; PMID 35667247]
ADIPOR1: AdipoR1 knockdown significantly inhibited expression of Nrf2 and xCT and, furthermore, increased both IR- and erastin-induced ferroptosis, which could be abolished by the rescue of Nrf2 and xCT [ADIPOR1 promotes SLC7A11, SLC7A11 inhibits Ferroptosis, ADIPOR1 promotes NRF2, NRF2 inhibits Ferroptosis; validated; PMID 35733794]
TNF: Here we found that TNF can inhibit ferroptosis independent of its proinflammatory function [TNF promotes (TNFR2/NF-κB), (TNFR2/NF-κB) inhibits Ferroptosis; validated; PMID 35115492]
FXR1: Knockdown of FXR1 could overcome TMZ-resistance by promoting ferroptosis [FXR1 promotes GPX4, GPX4 inhibits Ferroptosis; validated; PMID 35294905]
ZSCAN25: ZNF498 promotes hepatocellular carcinogenesis by suppressing p53-mediated apoptosis and ferroptosis via the attenuation of p53 Ser46 phosphorylation [ZSCAN25 inhibits p53, p53 promotes Ferroptosis; validated; PMID 35227287]
GGT1: Inhibition of GGT1 promotes cystine deprivation–induced ferroptosis at HD [GGT1 inhibits Ferroptosis; validated; PMID 35148992] GGT1 Suppresses the Development of Ferroptosis and Autophagy in Mouse Retinal Ganglion Cell Through Targeting GCLC [GGT1 promotes GCLC, GCLC inhibits Ferroptosis; validated; PMID 38020723]
CCT3: Our study demonstrates that CCT3 contributes to the proliferation and growth of LUAD cells through inhibition of ferroptosis and activation of AKT [CCT3 promotes SLC7A11, SLC7A11 inhibits Ferroptosis; validated; PMID 35773623] In addition, CCT3 knockdown could induce ferroptosis in vitro and in vivo [CCT3 inhibits Ferroptosis; validated; PMID 39478031]
GPX7: Knockdown of GPX7 enhanced erastin-induced ferroptosis in vivo [GPX7 inhibits Ferroptosis; validated; PMID 35127512]
AURKA: Inhibition of AURKA Promotes Ferroptosis in NSCLC Cells [AURKA promotes GPX4, GPX4 inhibits Ferroptosis, AURKA promotes xCT, xCT inhibits Ferroptosis, AURKA inhibits PTGS2, PTGS2 promotes Ferroptosis, AURKA inhibits ACSL4, ACSL4 promotes Ferroptosis; validated; PMID 35875069] AURKA inhibition induced the apoptosis and ferroptosis in ES cells [AURKA promotes NPM1, NPM1 promotes YAP1, YAP1 inhibits Ferroptosis; validated; PMID 38287009] AURKA knockdown enhances ferroptosis and acts against cancer progression in ESCC [AURKA inhibits Ferroptosis; validated; PMID 38571661] Additionally, AURKA reduced erastin-induced ferroptosis in HT29 cells [AURKA inhibits Ferroptosis; validated; PMID 39015057]
CAV-1: Cav-1 overexpression inhibits ferroptosis by AMPK/Nrf2/Fpn pathway [CAV-1 promotes (AMPK/Nrf2/Fpn), (AMPK/Nrf2/Fpn) inhibits Ferroptosis; validated; PMID 35350885]
KAT5: KAT5 Reduces OGD-Induced Cardiomyocyte Ferroptosis [KAT5 promotes GPX4, GPX4 inhibits Ferroptosis; validated; PMID 35685642]
GRSF1: Knockdown of Grsf1 sensitizes cardiomyocytes to H2O2-induced ferroptosis and weakens the protective effect of GEN against myocardial injury [GRSF1 promotes GPX4, GPX4 inhibits Ferroptosis; validated; PMID 35600863] In summary, our findings indicate that GRSF1 attenuates injury in SCI and reduces neuron ferroptosis and promotes functional recovery via GPX4 [GRSF1 promotes GPX4, GPX4 inhibits Ferroptosis; validated; PMID 37506966] Overexpressing GRSF1 inhibits ferroptosis through improving iron metabolism and attenuating oxidative stress [GRSF1 promotes GPX4, GPX4 inhibits Ferroptosis; validated; PMID 37861894]
PCAT1: Overexpression of PCAT1 inhibited ferroptosis and increased docetaxel resistance, which could be attenuated by PCAT1 knockdown [PCAT1 promotes c-Myc, c-Myc promotes SLC7A11, SLC7A11 inhibits Ferroptosis, PCAT1 inhibits miR-25-3p, miR-25-3p inhibits SLC7A11, SLC7A11 inhibits Ferroptosis; validated; PMID 35402284]
TFAP2C: Finally, transcription factor AP-2 gamma (TFAP2C) activated PCAT1 expression at the transcriptional level to reduce ferroptosis susceptibility and enhance chemoresistance [TFAP2C promotes PCAT1, PCAT1 inhibits Ferroptosis; deduced; PMID 35402284] TFAP2C Activates CST1 Transcription to Facilitate Breast Cancer Progression and Suppress Ferroptosis [TFAP2C promotes CST1, CST1 inhibits Ferroptosis; validated; PMID 38243003]
CircP4HB: CircP4HB inhibited ferroptosis by regulating miR-1184/ SLC7A11-mediated GSH synthesis [CircP4HB inhibits miR-1184, miR-1184 inhibits SLC7A11, SLC7A11 inhibits Ferroptosis; validated; PMID 35399564]
CLOCK: Consistent with this finding, Clock overexpression up-regulated GPX4 and PPAR-γ and protected against ferroptosis in N2a cells [CLOCK promotes GPX4, GPX4 inhibits Ferroptosis, CLOCK promotes PPARG, PPARG inhibits Ferroptosis; validated; PMID 35704277]
UFL1: The knockdown of UFL1 led to ferroptosis and oxidative stress [UFL1 promotes SLC7A11, SLC7A11 inhibits Ferroptosis, UFL1 inhibits P53, P53 promotes Ferroptosis; validated; PMID 35729487]
BMP4: BMP4 suppresses ferroptosis by increasing GPX4 [BMP4 promotes GPX4, GPX4 inhibits Ferroptosis; validated; PMID 35477568]
